Tubulointerstitial Nephritis And Uveitis
Homo sapiens, Harmonizome dataset DisGeNET Gene-Disease Associations

Link: https://www.disgenet.org/browser/0/1/0/C1843273
Set type: disease
Association: gene-disease associations curated from genetic association studies
Measurement: genetic association by data aggregation from genome-wide association and other genetic association studies

Genes (7):
B2M HLA-DQA1 HLA-DQB1 HLA-DRB1 IL10 RBM45 TNF
